Organism: Homo sapiens
Source: DisGeNET, all sources
Class: Finding

Score 0.1 to 0.3 (12):
EEF2 ERCC2 ERCC3 GTF2E2 PSEN1 SLC2A1 SPG7 RNF113A SPG11 SLC52A3 MPLKIP GTF2H5

Disease: Generalized hyperreflexia
UMLS: C4024949
